protein binding (part 42 of 61)
Homo sapiens, Gene Ontology annotations

Binding to a protein.

Identifier: GO:0005515
Synonyms: protein amino acid binding
Parent terms: is a binding
Child terms with annotated genes: SNARE binding (98); opsonin binding (21); complement binding (25); farnesylated protein binding (1); G-protein alpha-subunit binding (31); fibronectin binding (29); p53 binding (71); opsin binding (5); dystroglycan binding (12); signaling receptor binding (1356); calmodulin binding (123); lamin binding (17); profilin binding (12); beta-catenin binding (105); cytoskeletal protein binding (962); transcription factor binding (592); Wnt-protein binding (31); growth factor binding (128); enzyme binding (2112); protein domain specific binding (603); cytokine binding (142); clathrin binding (47); cyclin binding (32); hemoglobin binding (9); GTP-dependent protein binding (24); beta-2-microglobulin binding (11); kininogen binding (2); heat shock protein binding (133); translation initiation factor binding (33); G-protein beta-subunit binding (24); G-protein gamma-subunit binding (2); haptoglobin binding (2); ubiquitin-like protein binding (112); copper-dependent protein binding (2); GTPase activating protein binding (12); apolipoprotein binding (18); very-low-density lipoprotein particle binding (5); inhibin binding (4); nodal binding (6); co-receptor binding (13); histone binding (172); identical protein binding (2226); X11-like protein binding (1); ATP-dependent protein binding (7); SMC family protein binding (1); laminin binding (25); proteoglycan binding (40); angiostatin binding (4); phosphatidylinositol 3-kinase binding (27); insulin binding (5); insulin receptor substrate binding (13); transmembrane transporter binding (148); S100 protein binding (14); alpha-catenin binding (11); gamma-catenin binding (12); dynein light chain binding (9); dynein heavy chain binding (14); dynein intermediate chain binding (37); TRAIL binding (5); SMAD binding (79)
Aspect: molecular function
Further genes annotated only to more specific terms: 1014
Evidence codes: IDA direct assay; IMP mutant phenotype; IPI physical interaction; ISS sequence or structural similarity; TAS traceable author statement

Genes annotated directly, continued:
- RINT1: enables, IPI with RAD50 PMID:11096100; IPI with ZW10 PMID:15029241; IPI with USE1 PMID:15029241; IPI with BNIP1 PMID:15272311; 120 more
- DXO: enables, IPI with DNALI1 PMID:32814053; IPI with KLF11 PMID:32814053; IPI with PRKN PMID:32814053; IPI with KIF1B PMID:32814053; 15 more
- KDM1B: enables, IPI with GLYR1 PMID:23260659; IPI with SPATA17 PMID:28514442; IPI with SPATA17 PMID:33961781
- NUDCD3: enables, IPI with PAFAH1B1 PMID:16754861; IPI with KLHDC10 PMID:20562859; IPI with SF3B3 PMID:25036637; IPI with KLHL38 PMID:25036637; 35 more
- CHCHD6: enables, IPI with IMMT PMID:22228767; IPI with DISC1 PMID:22228767; IPI with CHCHD3 PMID:22228767; IPI with CHCHD3 (occurs in nucleus) PMID:30021884; 2 more
- GBP3: enables, IPI with MAP4K4 PMID:12387898; IPI with GBP1 PMID:21151871; IPI with GBP1 (occurs in vesicle) PMID:21151871; IPI with GBP2 PMID:21151871; 9 more
- GPR25: enables, IPI with VAPB PMID:25416956; IPI with NAALADL2 PMID:25416956; IPI with KASH5 PMID:25416956; IPI with PNMA1 PMID:25416956; 33 more
- DAG1: enables, IPI with UTRN PMID:10767429; IPI with CAV3 PMID:10988290; IPI with DMD PMID:11495720; IPI with AGR2 PMID:12592373; 8 more
- SVIL (supervillin): enables, IPI with NEB PMID:18639526
- CLEC1B: enables, IPI with UniProtKB:Q62011 PMID:17616532; IPI with PDPN PMID:17616532; IPI with PDPN PMID:18215137; IPI with RACK1 PMID:19785988; 1 more
- TNFAIP6: enables, IPI with BMP2 PMID:16771708; IPI with FN1 PMID:18042364; IPI with TNFSF11 PMID:18586671; IPI with BMP2 PMID:18586671; 9 more
- RFX4: enables, IPI with UniProtKB:P14079 PMID:22458338
- NAPRT: enables, IPI with EHMT2 PMID:25416956; IPI with CCDC57 PMID:25416956; IPI with KRT40 PMID:25416956; IPI with RBPMS PMID:25416956; 1 more
- ALX1: enables, IPI with IPO13 PMID:16189514; IPI with CLIC3 PMID:32296183; IPI with APCS PMID:32296183; IPI with GRP PMID:32296183; 9 more
- MBNL1 (muscleblind like splicing regulator 1): enables, IPI with HNRNPH1 PMID:16946708; IPI with YBX1 PMID:18335541; IPI with DDX1 PMID:18335541; IPI with DAB1 PMID:25416956; 3 more
- SPACA3: enables, IPI with ZP3 PMID:19945174
- PRKAG3: enables, IPI with PRKAB2 PMID:28514442; IPI with PRKAB2 PMID:32296183; IPI with KRTAP19-5 PMID:32296183; IPI with PRKAB2 PMID:32707033; 1 more
- IFNGR2: enables, IPI with TMEM120B PMID:32296183; IPI with TMEM218 PMID:32296183; IPI with UniProtKB:A5PKU2 PMID:32296183; IPI with TSPAN2 PMID:32296183; 30 more
- TMPRSS6: enables, IPI with HJV PMID:18976966; IPI with HJV PMID:19357398; IPI with CRYAA PMID:32814053; IPI with DYNC1H1 PMID:32814053; 2 more
- PCGF1: enables, IPI with RING1 PMID:16943429; IPI with BCOR PMID:16943429; IPI with RNF2 PMID:16943429; IPI with CBX6 PMID:21282530; 33 more
- MASP2: enables, IPI with SERPING1 PMID:10946292; IPI with MBL2 PMID:11290788; IPI with FCN3 PMID:11907111; IPI with MBL2 PMID:15117939; 8 more
- FLNB: enables, IPI with DVL1 PMID:10644691; IPI with DVL2 PMID:10644691; IPI with ITGB1 PMID:10676904; IPI with FLNA (occurs in cytoplasm) PMID:12393796; 9 more
- GLI2: enables, IPI with SKI PMID:12435627; IPI with SMAD3 PMID:25670079; IPI with BTRC PMID:25670079; IPI with FOXC1 PMID:26565916; 1 more
- CFAP418 (cilia and flagella associated protein 418): enables, IPI with CAPNS1 PMID:27173435; IPI with FAM161A PMID:36233334
- C2orf68: enables, IPI with SIVA1 PMID:32296183; IPI with ZBTB14 PMID:32296183; IPI with TNNI1 PMID:32296183; IPI with KRTAP10-8 PMID:32296183; 8 more
- MRPS6: enables, IPI with UniProtKB:P03410 PMID:22458338; IPI with UniProtKB:P14079 PMID:22458338; IPI with MKRN3 PMID:25416956; IPI with STAT5B PMID:32296183; 2 more
- DNAJB9: enables, IPI with TMEM67 PMID:19815549; IPI with HSPA5 PMID:33961781
- NR2F2: enables, IPI with NCOA2 PMID:18798693; IPI with NCOA1 PMID:18798693; IPI with PPARGC1A PMID:18798693; IPI with NCOA3 PMID:18798693; 5 more
- HINT1: enables, IPI with CDK7 PMID:10958787; IPI with CPSF7 PMID:32296183
- ZNF16: enables, IPI with INCA1 PMID:21874239; IPI with ZNF101 PMID:25416956; IPI with AQP1 PMID:32296183; IPI with ZCCHC17 PMID:32296183; 2 more
- GDF7: enables, IPI with ACVRL1 PMID:16049014
- KIF18A: enables, IPI with PPP1CA PMID:15231748; IPI with ESR1 PMID:17006958; IPI with ANAPC4 PMID:23288039; IPI with PPP1CA PMID:27173435; 3 more
- LDLRAD1: enables, IPI with PLN PMID:24722188; IPI with TMEM218 PMID:25416956; IPI with BNIP3L PMID:25416956; IPI with MAL PMID:25416956; 54 more
- KLHDC4: enables, IPI with TERF1 PMID:21044950; IPI with SUV39H1 PMID:23455924; IPI with KDM1A PMID:23455924; IPI with SUV39H2 PMID:23455924; 5 more
- NEK11: enables, IPI with NEK2 (occurs in nucleus; occurs in nucleolus) PMID:15161910; IPI with NEK2 (occurs in nucleus) PMID:15161910; IPI with HSP90AB1 PMID:22939624; IPI with HSP90AB1 PMID:32707033
- MSI2: enables, IPI with MEOX2 PMID:25416956; IPI with HNRNPH2 PMID:25416956; IPI with RHOBTB2 PMID:27941885; IPI with MAPT PMID:30367664; 6 more
- UQCRB: enables, IPI with MAGEA4 PMID:16189514; IPI with UniProtKB:Q1RN33 PMID:25416956; IPI with ACCS PMID:25416956; IPI with CYC1 PMID:28514442; 18 more
- TNFAIP8: enables, IPI with MED4 PMID:16189514; IPI with PLEKHF2 PMID:21516116; IPI with SDCBP PMID:25416956; IPI with INO80E PMID:25416956; 11 more
- NUPR1: enables, IPI with EP300 PMID:11940591; IPI with PAXIP1 PMID:11940591; IPI with COPS5 PMID:16300740; IPI with PTMA PMID:16478804; 8 more
- BRMS1: enables, IPI with DNAJB6 PMID:16919237; IPI with HDAC4 PMID:16919237; IPI with NMI PMID:16919237; IPI with HDAC1 PMID:16919237; 20 more
- CIART: enables, IPI with BMAL1 PMID:24385426; IPI with UniProtKB:O54943 PMID:24737000; IPI with UniProtKB:Q9WTL8 PMID:24737000; IPI with DAB1 PMID:25416956; 3 more
- FOXN1: enables, IPI with MAPKBP1 PMID:32296183; IPI with TRAPPC6A PMID:32296183; IPI with CDA PMID:32296183; IPI with HOXA1 PMID:32296183; 8 more
- MXD4: enables, IPI with TCP10L (occurs in nucleus) PMID:15469726; IPI with TCP10L (occurs in nucleus) PMID:21988832
- TAL1: enables, IPI with KDM1A PMID:19497860; IPI with TCF3 PMID:19497860; IPI with RUNX1 PMID:19497860; IPI with RBBP7 PMID:19497860; 18 more
- BCL7C (BAF chromatin remodeling complex subunit BCL7C): enables, IPI with SCIN PMID:33961781; IPI with SCIN PMID:34819669
- VSX2: enables, IPI with UniProtKB:A0A6Q8PF08 PMID:32814053; IPI with DNALI1 PMID:32814053; IPI with KLF11 PMID:32814053; IPI with KIF1B PMID:32814053; 24 more
- HSF2BP: enables, IPI with CDC73 PMID:21900206; IPI with BRCA2 PMID:31242413; IPI with DCDC2B PMID:32296183; IPI with CFAP90 PMID:32296183; 284 more
- RAB44: enables, IPI with UniProtKB:Q9WUF4 PMID:33641252
- FASTKD2: enables, IPI with LAMP2 PMID:32814053; IPI with SH3GLB1 PMID:32814053; IPI with CFTR PMID:35156780; IPI with CFTR PMID:36012204
- METTL1: enables, IPI with WDR4 PMID:15861136; IPI with WDR4 PMID:16189514; IPI with WDR4 PMID:25416956; IPI with WDR4 PMID:26751069; 3 more
- PELO: enables, IPI with HAX1 (occurs in cytoskeleton; occurs in cytoplasm) PMID:20406461; IPI with EIF3G (occurs in cytoskeleton) PMID:20406461; IPI with SRPX (occurs in cytoskeleton) PMID:20406461; IPI with HSPB1 PMID:25277244; 27 more
- SNRPN: enables, IPI with CD2BP2 PMID:15105431; IPI with RBM5 PMID:18951082; IPI with CD2BP2 PMID:28514442; IPI with CD2BP2 PMID:33961781; 2 more
- ZBP1 (Z-DNA binding protein 1): enables, IPI with KRR1 PMID:19590578; IPI with RIPK3 PMID:19590578; IPI with HTT PMID:32814053; IPI with UniProtKB:P08543 PMID:33348174
- STRA6: enables, IPI with GLRX3 PMID:32296183; IPI with NDUFB7 PMID:32296183; IPI with KRTAP10-6 PMID:32296183; IPI with UniProtKB:Q3LI67 PMID:32296183; 1 more
- MCCD1: enables, IPI with MEIS2 PMID:32296183; IPI with LSM1 PMID:32296183; IPI with PRR35 PMID:32296183; IPI with COX5B PMID:32296183; 22 more
- SIGLEC9 (sialic acid binding Ig like lectin 9): enables, IPI with TLR4 PMID:25187624; IPI with SFTPC PMID:32296183; IPI with NCS1 PMID:32296183; IPI with BRICD5 PMID:32296183; 3 more
- CDPF1: enables, IPI with BHLHE40 PMID:25416956; IPI with UniProtKB:A2BDE7 PMID:32296183; IPI with FAM221A PMID:32296183; IPI with VGLL3 PMID:32296183; 13 more
- RGS13: enables, IPI with APOL6 PMID:32296183
- STYK1: enables, IPI with HSP90AB1 PMID:22939624; IPI with GSK3B PMID:23010592; IPI with HSP90AB1 PMID:32707033; IPI with HSP90AB1 PMID:35384245
- PITX2: enables, IPI with UniProtKB:P10037 PMID:12612071; IPI with MEF2A PMID:15466416; IPI with FOXC1 (occurs in nucleus) PMID:16449236; IPI with HNRNPK PMID:19174163; 34 more
- ADAMTS7 (ADAM metallopeptidase with thrombospondin type 1 motif 7): enables, IPI with A2M PMID:18485748; IPI with COMP PMID:18485748
- GPR18 (G protein-coupled receptor 18): enables, IPI with RAMP2 (occurs in plasma membrane) PMID:39083597
- PAX9: enables, IPI with KDM5B PMID:12657635; IPI with VPS37C PMID:32296183; IPI with EYA2 PMID:32296183; IPI with KLF4 PMID:32296183; 12 more
- PKD1L1: enables, IPI with PKD2L1 PMID:24336289
- CITED1: enables, IPI with JUN PMID:10327051; IPI with ATF2 PMID:10327051; IPI with HSPA8 PMID:10722728; IPI with EP300 PMID:10722728; 11 more
- GNL3: enables, IPI with PPP2R5A PMID:16097049; IPI with AGO2 PMID:17932509; IPI with TERF1 PMID:19487455; IPI with MDM2 PMID:21132010; 10 more
- CTPS2: enables, IPI with SPG21 PMID:16189514; IPI with SPG21 PMID:25416956; IPI with CTPS1 PMID:28514442; IPI with CTPS1 PMID:32296183; 3 more
- PRXL2B: enables, IPI with TCP11L1 PMID:32296183; IPI with COPS3 PMID:32296183
- PFKFB4: enables, IPI with PFKFB1 PMID:32296183; IPI with CCDC102B PMID:32296183; IPI with LRR1 PMID:32296183; IPI with CDC23 PMID:32296183; 1 more
- LDLRAP1 (low density lipoprotein receptor adaptor protein 1): enables, IPI with AP2B1 PMID:12221107; IPI with AP2B1 PMID:16189514; IPI with AP2B1 PMID:25416956; IPI with STN1 PMID:25416956; 19 more
- LIG4 (DNA ligase 4): enables, IPI with XRCC4 PMID:11702069; IPI with SMC2 PMID:12589063; IPI with NHEJ1 PMID:16439205; IPI with XRCC4 PMID:17290226; 27 more
- SPATA33: enables, IPI with PPP3CC PMID:32296183; IPI with PPP3CC PMID:33961781; IPI with PPP3CB PMID:34446558; IPI with PPP3CC PMID:34446558; 3 more
- TDP1: enables, IPI with LIG3 PMID:15744309; IPI with XRCC1 PMID:19851285; IPI with XRCC1 PMID:24981860; IPI with KPNA2 PMID:24981860; 13 more
- MCMBP: enables, IPI with MCM3 PMID:17296731; IPI with MCM4 PMID:17296731; IPI with MCM5 PMID:17296731; IPI with MCM7 PMID:17296731; 48 more
- ITPKB: enables, IPI with GOLGA2 PMID:21516116; IPI with DMTN PMID:23060452; IPI with GOLGA2 PMID:25416956; IPI with KRT34 PMID:32296183; 8 more
- ADGRL3: enables, IPI with FLRT3 PMID:26235030
- PCM1: enables, IPI with TTC8 PMID:14520415; IPI with BBS4 PMID:15107855; IPI with BBS4 (occurs in pericentriolar material) PMID:15107855; IPI with YWHAZ PMID:15161933; 67 more
- CAMK2G: enables, IPI with CAMK2D PMID:20668654; IPI with HSP90AB1 PMID:22939624; IPI with TNPO2 PMID:32296183; IPI with PSMB1 PMID:32296183; 21 more
- WNT5A: enables, IPI with WLS PMID:22784633; IPI with WIF1 PMID:26342861; IPI with WLS PMID:33961781; IPI with TMEM67 PMID:34731008; 1 more
- RTN4RL1: enables, IPI with KRTAP10-7 PMID:25416956; IPI with KRTAP10-8 PMID:25416956; IPI with NOTCH2NLA PMID:25416956; IPI with NOTCH2NLC PMID:32296183; 1 more
- H2BW1: enables, IPI with PPP1R2B PMID:32296183
- ENTPD2: enables, IPI with HTT PMID:32814053; IPI with OPTN PMID:32814053
- CHERP: enables, IPI with U2AF2 PMID:22365833; IPI with DHX8 PMID:22365833; IPI with FRA10AC1 PMID:22365833; IPI with SNRNP27 PMID:22365833; 18 more
- METTL21A: enables, IPI with ZBED8 PMID:21516116; IPI with HSPA8 PMID:23921388; IPI with PHB1 PMID:23921388; IPI with ARPC4 PMID:23921388; 14 more
- ORAI1: enables, IPI with TRPC3 PMID:17360584; IPI with UniProtKB:Q61143 PMID:17360584; IPI with ORAI2 PMID:17442569; IPI with ORAI3 PMID:17442569; 34 more
- CEP89: enables, IPI with OFD1 (occurs in retinal pigment epithelial cell) PMID:23789104; IPI with NCS1 PMID:32296183; IPI with PICK1 PMID:32296183
- NCOA7: enables, IPI with ARNT PMID:10395741; IPI with AHR PMID:10395741; IPI with GABARAP PMID:20562859; IPI with GABARAPL2 PMID:20562859; 8 more
- BAGE: enables, IPI with PRKCA PMID:32814053; IPI with YWHAG PMID:32814053; IPI with SETDB1 PMID:32814053; IPI with LMO3 PMID:32814053; 1 more
- DUSP4: enables, IPI with MAPK1 PMID:16038800; IPI with MAPK9 PMID:25241761; IPI with MAPK1 PMID:27880917; IPI with MAPK1 PMID:31980649; 12 more
- YIPF5: enables, IPI with YIF1A (occurs in endoplasmic reticulum-Golgi intermediate compartment) PMID:23736259; IPI with ERN1 (occurs in endoplasmic reticulum exit site) PMID:25742138; IPI with YIF1A (occurs in endoplasmic reticulum-Golgi intermediate compartment) PMID:26496610; IPI with YIF1A (occurs in endoplasmic reticulum-Golgi intermediate compartment) PMID:32296183; 1 more
- PLK2: enables, IPI with NPM1 PMID:20352051; IPI with CPAP PMID:20531387; IPI with CDC20B PMID:25416956; IPI with YWHAE PMID:36931259
- NIPSNAP3A: enables, IPI with TP63 PMID:21988832; IPI with CEP70 PMID:25416956
- CACNB1 (calcium voltage-gated channel auxiliary subunit beta 1): enables, IPI with GEM PMID:17052716; IPI with CACNA1C PMID:18535142; IPI with CTBP2 PMID:32296183; IPI with GEM PMID:35122502
- QPRT: enables, IPI with NLGN3 PMID:25464930; IPI with KRTAP10-8 PMID:32296183; IPI with KRTAP1-1 PMID:32296183; IPI with ADAMTSL4 PMID:32296183
- RTN4R: enables, IPI with LGI1 PMID:20463223; IPI with ADAM22 PMID:20463223; IPI with KIAA0319L PMID:20697954; IPI with KIAA0319L (occurs in cytoplasm) PMID:20697954; 2 more
- VMAC: enables, IPI with BANP PMID:28514442; IPI with ZBTB25 PMID:32296183; IPI with PSMA1 PMID:32296183; IPI with LMO2 PMID:32296183; 13 more
- TNFSF12: enables, IPI with AGGF1 PMID:14961121; IPI with UniProtKB:Q6SIX7 PMID:23438059; IPI with TNFRSF12A PMID:23438059; IPI with DICER1 (occurs in perinuclear region of cytoplasm; occurs in cytoplasm) PMID:29657270; 6 more
- TIPRL (TOR signaling pathway regulator): enables, IPI with PPP6C PMID:16085932; IPI with PPP4C PMID:16085932; IPI with PPP2CB PMID:16085932; IPI with PPP6C PMID:17384681; 10 more
- SUPT20H: enables, IPI with ATXN1 PMID:16713569; IPI with MAPK14 PMID:16751104; IPI with ATG9A PMID:19893488; IPI with MAPK14 PMID:20936779; 2 more
- PIP: enables, IPI with AZGP1 PMID:18930737; IPI with PHF6 PMID:22720776; IPI with TOR1A PMID:32814053; IPI with DNM2 PMID:32814053
- PITPNB: enables, IPI with PRPF40A PMID:32814053; IPI with LAMP2 PMID:32814053; IPI with CASP6 PMID:32814053; IPI with SH3GLB1 PMID:32814053
- YWHAE: enables, IPI with UniProtKB:O92972-PRO_0000278742 PMID:10644344; IPI with HDAC4 PMID:11504882; IPI with RAF1 PMID:11697890; IPI with CBL PMID:11697890; 426 more
- TCEA3 (transcription elongation factor A3): enables, IPI with LEO1 PMID:32296183
- ARG1: enables, IPI with CMTM6 PMID:28813417
- ARX: enables, IPI with ACTN1 PMID:21653829; IPI with PICK1 PMID:21653829; IPI with PHF8 PMID:34356104
- BMP6 (bone morphogenetic protein 6): enables, IPI with UniProtKB:Q6PGN1 PMID:30097509; IPI with UniProtKB:P36895 PMID:31800957; IPI with UniProtKB:P37172 PMID:31800957; IPI with UniProtKB:Q6PGN1 PMID:31800957
- RER1: enables, IPI with WIPF1 PMID:32296183; IPI with SCAND1 PMID:32296183; IPI with SYT16 PMID:32296183
- RPS27: enables, IPI with BLM PMID:16864798; IPI with MDM2 PMID:21170087; IPI with LRRK2 PMID:24725412; IPI with LRRK2 PMID:31046837; 1 more
- IFTAP: enables, IPI with BTF3 PMID:18433331; IPI with IFT122 PMID:30476139
- SF3A3 (splicing factor 3a subunit 3): enables, IPI with SF3A1 (occurs in nucleus) PMID:17098193; IPI with SF3A2 PMID:17332742; IPI with UniProtKB:Q9Q2G4 PMID:22190034; IPI with SF3A1 (occurs in nucleus) PMID:22365833; 15 more
- HNRNPL: enables, IPI with APEX1 PMID:11809897; IPI with HNRNPLL PMID:18669861; IPI with HNRNPA2B1 PMID:23976881; IPI with VHL PMID:23976881; 8 more
- PYDC1: enables, IPI with PYCARD PMID:12656673
- ZBTB5: enables, IPI with ZBTB7B PMID:25416956; IPI with DCX PMID:25416956; IPI with SWAP70 PMID:25416956; IPI with ZBTB7B PMID:32296183; 4 more
- TEK: enables, IPI with ANGPT2 PMID:15893672; IPI with PTPN11 (occurs in endothelial cell of umbilical vein) PMID:15985432; IPI with ANGPT2 PMID:16732286; IPI with PTPRC PMID:19167335; 14 more
- SLC22A5: enables, IPI with NHERF2 PMID:15523054; IPI with NHERF4 PMID:15523054; IPI with HMGCS1 PMID:28514442; IPI with KRT34 PMID:32296183; 5 more
- SMIM14: enables, IPI with FATE1 PMID:21516116; IPI with SGTA PMID:32296183; IPI with SLPI PMID:32296183; IPI with TMEM42 PMID:32296183; 2 more
- CALHM1: enables, IPI with APP PMID:32814053; IPI with CSNK1D PMID:32814053
- INSL5: enables, IPI with ASPH PMID:32296183
- TXNDC17: enables, IPI with DYNLL1 PMID:14607844; IPI with TINF2 PMID:21044950; IPI with EXOSC8 PMID:25416956; IPI with RUFY1 PMID:25416956; 2 more
- CCDC87: enables, IPI with TRIM27 PMID:25416956; IPI with KRT15 PMID:25416956; IPI with GOLGA2 PMID:25416956; IPI with USHBP1 PMID:25416956; 3 more
- OFD1: enables, IPI with RUVBL1 PMID:17761535; IPI with LCA5 PMID:19800048; IPI with SDCCAG8 PMID:20835237; IPI with PLK1 PMID:21988832; 14 more
- ZFP57: enables, IPI with TRIM28 PMID:31403225; IPI with POLR1C PMID:32296183; IPI with MLH1 PMID:32296183; IPI with EMD PMID:32296183; 5 more
- SYNCRIP: enables, IPI with HNRNPD PMID:12674497; IPI with PRMT8 PMID:19060904; IPI with HABP4 PMID:19523114; IPI with EPRS1 PMID:21220307; 34 more
- ZSCAN32: enables, IPI with ZNF24 PMID:16189514; IPI with SCAND1 PMID:16189514; IPI with ZNF446 PMID:16189514; IPI with ZNF24 PMID:19060904; 25 more
- PRSS22: enables, IPI with PPM1A PMID:28514442; IPI with PPM1A PMID:33961781
- ANGPTL8: enables, IPI with RCHY1 PMID:21988832
- CLIP4 (CAP-Gly domain containing linker protein family member 4): enables, IPI with MAGEA12 PMID:25416956; IPI with TRIM32 PMID:25416956; IPI with ZNF114 PMID:25416956; IPI with JAKMIP2 PMID:25416956; 16 more
- DUSP1: enables, IPI with MAPK3 PMID:10617468; IPI with UBB PMID:16286470; IPI with MAPK1 PMID:16286470; IPI with SKP2 PMID:16286470; 6 more
- HERPUD1: enables, IPI with UBQLN4 PMID:18307982; IPI with UBQLN2 PMID:18307982; IPI with UBQLN1 PMID:18307982; IPI with SYVN1 PMID:28827405
- GARRE1: enables, IPI with CAMKK1 PMID:28514442; IPI with TNRC6A, AGO2 PMID:29395067; IPI with CAMKK1 PMID:33961781
- NUP43: enables, IPI with NUP98 PMID:15146057; IPI with NUP107 PMID:15146057; IPI with NUP160 PMID:15146057; IPI with NUP37 PMID:15146057; 12 more
- CLUHP3: enables, IPI with GSN PMID:32814053
- HTR6: enables, IPI with FYN PMID:17189269; IPI with NF1 PMID:23027611; IPI with MTOR PMID:23027611; IPI with RPTOR PMID:23027611; 5 more
- PDS5B: enables, IPI with UniProtKB:Q9CPY3 PMID:15837422; IPI with RAD21 (occurs in nucleus; occurs in cohesin complex) PMID:15855230; IPI with STAG2 (occurs in nucleus; occurs in cohesin complex) PMID:15855230; IPI with STAG1 (occurs in nucleus; occurs in cohesin complex) PMID:15855230; 19 more
- TMEM9B: enables, IPI with FKBP6 PMID:32296183
- ADORA2B: enables, IPI with ADORA2A PMID:29568380; IPI with RAMP1 (occurs in plasma membrane) PMID:39083597; IPI with RAMP2 (occurs in plasma membrane) PMID:39083597; IPI with RAMP3 (occurs in plasma membrane) PMID:39083597
- COQ6: enables, IPI with COQ5 PMID:27499296; IPI with COQ7 PMID:27499296; IPI with COQ3 PMID:27499296; IPI with COQ4 PMID:27499296
- TXLNB: enables, IPI with TXLNA PMID:21903422; IPI with UniProtKB:A0A1B0GWI1 PMID:25416956; IPI with ODAD3 PMID:25416956; IPI with UniProtKB:I6L9F6 PMID:25416956; 96 more
- LRRC73: enables, IPI with TSHZ3 PMID:32296183; IPI with ENPP7 PMID:32296183; IPI with ZNF574 PMID:32296183; IPI with GADD45GIP1 PMID:32296183; 4 more
- NMRK1: enables, IPI with TAX1BP1 PMID:25416956; IPI with REL PMID:32296183; IPI with INCA1 PMID:32296183; IPI with KCTD21 PMID:32296183; 1 more
- PBX1 (PBX homeobox 1): enables, IPI with HOXB1 PMID:10052460; IPI with FOXC1 PMID:15684392; IPI with TLX1 PMID:19559479; IPI with MEIS1 PMID:20211142; 22 more
- UVRAG: enables, IPI with SH3GLB1 PMID:17891140; IPI with BECN1 PMID:19050071; IPI with BECN1 PMID:19270696; IPI with PIK3C3 PMID:19270696; 44 more
- TH (tyrosine hydroxylase): enables, IPI with SNCA PMID:11943812; IPI with PARK7 PMID:19703902; IPI with UMAD1 PMID:32296183; IPI with PIAS2 PMID:32296183; 8 more
- TBC1D25: enables, IPI with UniProtKB:P60521 PMID:21383079; IPI with UniProtKB:Q9CQV6 PMID:21383079; IPI with UniProtKB:Q9DCD6 PMID:21383079; IPI with GABARAPL1 PMID:22354992; 18 more
- DDX39B: enables, IPI with ALYREF (occurs in nucleus) PMID:11979277; IPI with DDX39A PMID:14667819; IPI with SARNP PMID:14667819; IPI with ALYREF (occurs in nucleus) PMID:14667819; 30 more
- BNIP5 (BCL2 interacting protein 5): enables, IPI with MAPK9 PMID:32296183; IPI with BCL2L1 PMID:32296183; IPI with BNIP2 PMID:32296183; IPI with BCL2L2 PMID:32296183; 1 more
- KIR2DS2: enables, IPI with TYROBP PMID:9655483
- TGM3: enables, IPI with PPME1 PMID:28514442; IPI with PPME1 PMID:33961781
- MRPL41: enables, IPI with TRIM63 PMID:18157088; IPI with TMED8 PMID:32296183
- SEC24A: enables, IPI with SEC22B PMID:17499046; IPI with EWSR1 PMID:25416956; IPI with TFG PMID:25416956; IPI with SACM1L PMID:31806350; 5 more
- ZCCHC12: enables, IPI with MAGEA11 PMID:25416956; IPI with SUMO1 PMID:25416956; IPI with TFCP2 PMID:25416956; IPI with PNMA1 PMID:25416956; 28 more
- PEX11A: enables, IPI with PEX11G PMID:20826455; IPI with FIS1 PMID:20826455
- RABL6: enables, IPI with SPINK7 PMID:12646258; IPI with SPINK7 PMID:12970870; IPI with MDFI PMID:16189514; IPI with PRKCA PMID:32814053; 4 more
- PDZRN3: enables, IPI with SLC15A5 PMID:36115835; IPI with ABCC4 PMID:36115835; IPI with FZD7 PMID:36115835; IPI with MPDZ PMID:36115835; 43 more
- PLP1: enables, IPI with PTPRN PMID:25416956; IPI with CREB3 PMID:25910212; IPI with PTPRN PMID:25910212; IPI with CREB3L1 PMID:25910212; 86 more
- METTL6: enables, IPI with GPANK1 PMID:32296183; IPI with SARS1 PMID:34268557
- ANKRD23: enables, IPI with KDM1A PMID:32296183; IPI with CLIC3 PMID:32296183; IPI with GRB2 PMID:32296183; IPI with CCDC6 PMID:32296183; 19 more
- ALKBH6: enables, IPI with VCPKMT PMID:22948820
- ART5: enables, IPI with PGRMC2 PMID:32296183
- PLPP2: enables, IPI with NOTCH2NLA PMID:25416956; IPI with HNF4A PMID:25910212; IPI with NSG1 PMID:32296183; IPI with VSTM1 PMID:32296183; 2 more
- RAD23B: enables, IPI with PSMD4 PMID:10488153; IPI with XPC PMID:10488153; IPI with ERCC3 PMID:10734143; IPI with NGLY1 PMID:15358861; 44 more
- NAE1: enables, IPI with UBA3 PMID:10722740; IPI with TP53BP2 PMID:12694406; IPI with APP PMID:14557245; IPI with UBE2M PMID:15361859; 4 more
- PALS1: enables, IPI with CRB1 PMID:11927608; IPI with PATJ PMID:11927608; IPI with CRB1 PMID:15914641; IPI with MPP4 PMID:15914641; 44 more
- CCL3L1: enables, IPI with TMEM179B PMID:32296183; IPI with SGTB PMID:32296183; IPI with SLC41A3 PMID:32296183; IPI with MGST2 PMID:32296183
- EML3: enables, IPI with EML2 PMID:25740311; IPI with HAUS5 PMID:30723163; IPI with TUBG1 PMID:30723163; IPI with HAUS3 PMID:30723163; 8 more
- RABGAP1L: enables, IPI with RABGAP1 PMID:20562859; IPI with MECOM PMID:25814554; IPI with C9orf43 PMID:25814554; IPI with PRPF40A PMID:32814053; 3 more
- IDE: enables, IPI with GCG PMID:17051221; IPI with INS PMID:17051221; IPI with APP PMID:17051221; IPI with IAPP PMID:17051221; 8 more
- MARK2 (microtubule affinity regulating kinase 2): enables, IPI with YWHAZ (occurs in membrane) PMID:14676191; IPI with YWHAH PMID:14676191; IPI with PARD6G PMID:14676191; IPI with YWHAZ (occurs in membrane) PMID:15161933; 36 more
- MTLN: enables, IPI with ATP5F1B PMID:32243843; IPI with HADHB PMID:32243843
- PPP1R27: enables, IPI with PPP1CA PMID:19389623; IPI with KRT34 PMID:32296183; IPI with RPL9 PMID:32296183; IPI with SMCP PMID:32296183; 7 more
- INF2: enables, IPI with DAAM2 PMID:33232676
- NEK1: enables, IPI with YWHAH PMID:14690447; IPI with FEZ1 PMID:14690447; IPI with FEZ2 PMID:14690447; IPI with LRRK2 PMID:24510904; 8 more
- C1QTNF2 (C1q and TNF related 2): enables, IPI with HPCAL1 PMID:25416956; IPI with NCALD PMID:25416956; IPI with KLHL12 PMID:25416956; IPI with TRIM54 PMID:25416956; 23 more
- CALN1: enables, IPI with SLPI PMID:32296183; IPI with MAL PMID:32296183; IPI with PLP1 PMID:32296183; IPI with FATE1 PMID:32296183; 4 more
- TMEM160 (transmembrane protein 160): enables, IPI with EMP1 PMID:32296183; IPI with SLC16A13 PMID:32296183
- KBTBD13: enables, IPI with CUL3 PMID:22542517; IPI with CUL3 PMID:30190310
- SPIC: enables, IPI with MEOX1 PMID:32296183; IPI with INTS11 PMID:32296183
- PDE4C: enables, IPI with SRI PMID:25416956; IPI with GSC2 PMID:32296183; IPI with PAX6 PMID:32296183; IPI with KLRK1 PMID:32296183; 6 more
- MGP: enables, IPI with UniProtKB:P27958-PRO_0000037576 PMID:15607035
- PEX13 (peroxisomal biogenesis factor 13): enables, IPI with PEX19 PMID:10704444; IPI with PEX19 PMID:20531392; IPI with CEP19 PMID:32296183; IPI with PEX5 PMID:8858165; 1 more
- PPP6C: enables, IPI with TIPRL PMID:16085932; IPI with IGBP1 PMID:16085932; IPI with PPP6R2 PMID:16769727; IPI with PPP6R1 PMID:16769727; 34 more
- BTBD10: enables, IPI with CUL3 PMID:21145461; IPI with CUL3 PMID:21988832; IPI with CUL3 PMID:33961781; IPI with CUL3 PMID:34591642
- RHD: enables, IPI with MUC1 PMID:32296183; IPI with AQP6 PMID:32296183; IPI with SSMEM1 PMID:32296183; IPI with CREB3L1 PMID:32296183; 3 more
- MYBPH: enables, IPI with ROCK1 PMID:22085929; IPI with TTN PMID:23414517
- GPRIN2: enables, IPI with SFN PMID:15778465; IPI with SFN PMID:16189514; IPI with HTR4 PMID:28298427
- PHKA2 (phosphorylase kinase regulatory subunit alpha 2): enables, IPI with PHKG2 PMID:23455922; IPI with PHKG2 PMID:26496610; IPI with PHKG2 PMID:28514442; IPI with UROD PMID:32296183; 7 more
- HAVCR2: enables, IPI with CEACAM1 PMID:25363763; IPI with TMEM86A PMID:32296183; IPI with SEC22A PMID:32296183; IDA (has input ILF3; directly positively regulates ubiquitin protein ligase activity) PMID:34110282
- DOT1L: enables, IPI with MLLT10 PMID:12628190; IPI with MLLT10 PMID:15851025; IPI with MLLT3 (occurs in nucleus) PMID:20153263; IPI with MLLT1 (occurs in nucleus) PMID:20153263; 4 more
- LAG3: enables, IPI with FGL1 PMID:30580966; IPI with UniProtKB:Q71KU9 PMID:30580966
- ZNF300: enables, IPI with TRIM28 PMID:23665872; IPI with ALX1 PMID:32296183
- FZD10: enables, IPI with HILPDA PMID:15930302; IPI with MYOC PMID:19188438; IPI with CYSRT1 PMID:32296183; IPI with CCNDBP1 PMID:32296183; 16 more
- FAM133A: enables, IPI with NOS1AP PMID:25416956; IPI with TRIM23 PMID:25416956; IPI with BEND7 PMID:25416956; IPI with CEP70 PMID:25416956; 24 more
- MAPK8: enables, IPI with JUN PMID:10393177; IPI with MAPK8IP2 PMID:10490659; IPI with HSF1 PMID:10747973; IPI with MECOM PMID:10856240; 33 more
- BAG5: enables, IPI with LRRK1 PMID:24510904; IPI with LRRK2 PMID:24510904; IPI with LRRK1 PMID:24947832; IPI with LRRK2 PMID:24947832; 26 more
- RPS7: enables, IPI with IPO9 PMID:11823430; IPI with MDM2 PMID:17310983; IPI with NEDD8 PMID:18274552; IPI with MDM2 PMID:21988832; 8 more
- CLTRN: enables, IPI with SNAPIN PMID:16330323; IPI with OLFM4 PMID:32296183; IPI with SMCO4 PMID:32296183; IPI with UBE2J1 PMID:32296183
- TEX9: enables, IPI with CCDC112 PMID:16189514; IPI with KDM1A PMID:23455924; IPI with GOLGA2 PMID:26871637; IPI with TXNDC9 PMID:32296183; 7 more
- TMEM207: enables, IPI with ITLN1 PMID:26819645; IPI with TMEM218 PMID:32296183; IPI with MAL PMID:32296183; IPI with NSG1 PMID:32296183; 6 more
- NEXN: enables, IPI with ZSCAN22 PMID:32296183; IPI with ZNF250 PMID:32296183; IPI with FXR2 PMID:32296183
- RBM47: enables, IPI with A1CF PMID:24916387; IPI with UniProtKB:B7ZLH0 PMID:32296183; IPI with OTX2 PMID:32296183; IPI with PCBP3 PMID:32296183; 8 more
- PEDS1: enables, IPI with LAMP2 PMID:32814053; IPI with SH3GLB1 PMID:32814053
- MT1B: enables, IPI with SMCP PMID:32296183; IPI with KRTAP10-6 PMID:32296183; IPI with KRTAP1-1 PMID:32296183; IPI with KRTAP5-2 PMID:32296183; 1 more
- ZSCAN10: enables, IPI with KRTAP10-7 PMID:32296183
- PHLDA1: enables, IPI with EIF3D PMID:11369516; IPI with RPL14 PMID:11369516; IPI with PABPC4 PMID:11369516; IPI with MDFI PMID:16189514; 1 more
- TNIP3: enables, IPI with TNFAIP3 PMID:25416956; IPI with KRTAP10-8 PMID:25416956; IPI with TNIP1 PMID:25416956; IPI with DAZAP2 PMID:25416956; 32 more
- KCNA1: enables, IPI with DLG4 PMID:11937501; IPI with UniProtKB:Q62936 PMID:11937501; IPI with KCNRG PMID:19968958; IPI with UniProtKB:G5E8K5 PMID:23903368; 30 more
- PDCD6IP: enables, IPI with ALG2 PMID:11883939; IPI with CHMP4B PMID:12860994; IPI with CHMP4C PMID:14505570; IPI with TSG101 PMID:14505570; 47 more
- PAQR3 (progestin and adipoQ receptor family member 3): enables, IPI with RAF1 PMID:17724343
- PSMB6: enables, IPI with PSMB7 PMID:14733938; IPI with POMP PMID:14733938; IPI with PSMB7 PMID:17948026; IPI with POMP PMID:17948026; 7 more
- CTAG1A: enables, IPI with MAGEC1 (occurs in cytoplasm) PMID:17137291; IPI with UBQLN1 PMID:25416956; IPI with FSD2 PMID:32296183; IPI with MSGN1 PMID:32296183; 71 more
- BRME1: enables, IPI with TRIM23 PMID:16189514; IPI with AIMP2 PMID:16189514; IPI with COPS4 PMID:16189514; IPI with AIMP2 PMID:19060904; 29 more
- CARD9: enables, IPI with BCL10 PMID:22267217; IPI with KIF9 PMID:25416956; IPI with ABLIM1 PMID:25416956; IPI with EIF4E2 PMID:25416956; 164 more
- C14orf39: enables, IPI with HPGDS PMID:32296183; IPI with MT1X PMID:32296183; IPI with TEAD2 PMID:32296183; IPI with WFS1 PMID:32814053
- EXOC4: enables, IPI with EXOC1 PMID:17043677; IPI with BIRC6 (occurs in nucleus) PMID:18329369; IPI with UniProtKB:Q8BI71 PMID:18480549; IPI with EXOC1 PMID:19885391; 40 more
- CD5L: enables, IPI with CD55 PMID:25284781; IPI with CFH PMID:25284781; IPI with CD59 PMID:25284781; IPI with CR1L PMID:25284781; 1 more
- MT1E: enables, IPI with CCDC57 PMID:32296183
- TNNI3K: enables, IPI with TNNI3 PMID:12721663; IPI with PRDX3 PMID:18205602; IPI with TNNI3 PMID:23369981; IPI with FBXO4 PMID:32296183
- NOB1: enables, IPI with PNO1 PMID:28514442; IPI with PNO1 PMID:32296183; IPI with PNO1 PMID:33961781
- CCDC17: enables, IPI with GOLGA2 PMID:25416956; IPI with KRT31 PMID:25416956; IPI with MTUS2 PMID:25416956; IPI with N4BP3 PMID:32296183; 11 more
- DBP: enables, IPI with DDIT3 PMID:21988832; IPI with HLF PMID:21988832; IPI with DDIT3 PMID:23661758; IPI with BATF PMID:23661758; 2 more
- NUDT12: enables, IPI with BLMH PMID:25416956; IPI with BLMH PMID:25910212; IPI with BLMH PMID:28514442; IPI with BLMH PMID:31515488; 2 more
- WAPL: enables, IPI with RAD21 (occurs in cohesin complex) PMID:17112726; IPI with STAG2 (occurs in cohesin complex) PMID:17112726; IPI with PDS5B (occurs in cohesin complex) PMID:17112726; IPI with RAD21 (occurs in cohesin complex) PMID:17113138; 19 more
- SERTAD1: enables, IPI with KLHL42 PMID:16189514; IPI with SETD7 PMID:21988832; IPI with ATG12 PMID:32296183; IPI with CKS1B PMID:32296183; 21 more
- ANXA6: enables, IPI with TPD52 PMID:15576473; IPI with MAPT PMID:29636414; IPI with IL16 PMID:32296183; IPI with MAPT PMID:35063084
